Relations of Homo sapiens H2BC20P in curated interaction databases, through Pathway Commons

H2BC20P interacts with ADAMTS10 (IntAct/BioGRID) [PMID 30021884]; ANLN (BioGRID) [PMID 31586073]; AP2A1 (IntAct/BioGRID) [PMID 30021884]; BIRC3 (BioGRID) [PMID 30948266]; BRSK1 (IntAct/BioGRID) [PMID 30021884]; CHD4 (BioGRID) [PMID 32744500]; CIT (BioGRID) [PMID 31586073]; COL11A1 (IntAct/BioGRID) [PMID 30021884]; CPAMD8 (IntAct/BioGRID) [PMID 30021884]; CTBP1 (IntAct) [PMID 31041561]; ECT2 (BioGRID) [PMID 31586073]; EZH2 (BioGRID) [PMID 27634302]; FTL (BioGRID) [PMID 33961781]; GSE1 (IntAct/BioGRID) [PMID 30021884]; H1-2 (IntAct/BioGRID) [PMID 30021884]; H2AC14 (IntAct/BioGRID) [PMID 30021884]; H2AC4 (IntAct/BioGRID) [PMID 30021884]; H2AC8 (IntAct/BioGRID) [PMID 30021884]; H2AX (IntAct/BioGRID) [PMID 30021884]; H2AZ1 (BioGRID) [PMID 33961781]; H3-4 (IntAct/BioGRID) [PMID 30021884]; H4C1 (IntAct/BioGRID) [PMID 30021884]; H4C11 (IntAct/BioGRID) [PMID 30021884]; H4C12 (IntAct/BioGRID) [PMID 30021884]; H4C13 (IntAct/BioGRID) [PMID 30021884].
H2BC20P interacts with H4C14 (IntAct/BioGRID) [PMID 30021884]; H4C15 (IntAct/BioGRID) [PMID 30021884]; H4C16 (IntAct/BioGRID) [PMID 30021884]; H4C2 (IntAct/BioGRID) [PMID 30021884]; H4C3 (IntAct/BioGRID) [PMID 30021884]; H4C4 (IntAct/BioGRID) [PMID 30021884]; H4C5 (IntAct/BioGRID) [PMID 30021884]; H4C6 (IntAct/BioGRID) [PMID 30021884]; H4C8 (IntAct/BioGRID) [PMID 30021884]; H4C9 (IntAct/BioGRID) [PMID 30021884]; HECTD4 (IntAct/BioGRID) [PMID 30021884]; HMGA1 (IntAct/BioGRID) [PMID 30021884]; JPH2 (IntAct/BioGRID) [PMID 30021884]; JUN (IntAct) [PMID 25609649]; KIF14 (BioGRID) [PMID 31586073]; KIF20A (BioGRID) [PMID 31586073]; LRCH2 (IntAct/BioGRID) [PMID 30021884]; MCM5 (BioGRID) [PMID 25963833]; MYCN (BioGRID) [PMID 35013218]; NPM1 (IntAct/BioGRID) [PMID 30021884]; NR2C2 (BioGRID) [PMID 30463901]; OR5A2 (IntAct/BioGRID) [PMID 30021884]; PIPSL (BioGRID) [PMID 33961781]; PRC1 (BioGRID) [PMID 31586073]; RARA (BioGRID) [PMID 30021884].
H2BC20P interacts with RBM5 (IntAct/BioGRID) [PMID 30021884]; SFRP4 (IntAct/BioGRID) [PMID 30021884]; SLF2 (IntAct/BioGRID) [PMID 30021884]; TNRC6A (IntAct/BioGRID) [PMID 30021884]; VPS41 (IntAct/BioGRID) [PMID 30021884]; ZBTB40 (IntAct/BioGRID) [PMID 30021884]; ZIK1 (IntAct/BioGRID) [PMID 30021884]; ZNF280A (IntAct/BioGRID) [PMID 30021884].